Mullerian agenesis
Homo sapiens, Enrichr library Rare Diseases AutoRIF Gene Lists

Set type: genes associated with a disease
Resource: https://amp.pharm.mssm.edu/geneshot/

Genes (240):
ACE, ACE2, ACTA2, ADA, AGA, AMH, AMHR2, ANG, APC, BBS1, BBS2, BBS4, BBS7, BCL2, BCR, BMP15, BMP2, BMP4, BMP5, BMPR1A, BMPR1B, BMPR2, BRAF, C2, C3,
C5, CASP3, CAST, CCS, CDK4, CDKN1B, CEACAM5, CFTR, CHD7, COIL, COL3A1, CRP, CTNNB1, CYP11A1, CYP11B1, CYP17A1, CYP19A1, CYP24A1, DACH1, DACH2, DACT1, DAZL, DBP, DICER1, DKK2,
DLG1, DLK1, DLL1, DMRT1, DMRT2, DPT, DR1, DROSHA, EGF, EGFR, EMX2, ENDOV, ERBB2, ESR1, ESRRG, EZH2, F2, F3, FES, FGF8, FGFR1, FGFR2, FGG, FH, FMR1,
FSHR, FURIN, G6PC3, GALE, GALT, GATA4, GDF9, GDNF, GJC2, GLA, GLI2, GNAS, GPC3, GPI, GSC, GSK3B, H2AX, HHAT, HLA-A, HMGA2, HNF1B, HNRNPCL1, HOXA10, HOXA11, HOXA13,
HOXA7, HOXA9, HOXB2, HOXB5, HOXC8, HOXD13, HP, HSD17B2, HSD3B2, IGFBP1, IGIP, IL1B, INHBB, INSL3, ITCH, ITIH1, ITIH5, JAG1, KIT, KLHL4, KRAS, KRT12, KRT7, KY, LAMC1,
LEF1, LHFPL2, LHX1, LHX9, LRP10, MAL, MAMLD1, MARCO, MDM2, MIF, MKI67, MKKS, MMP14, MOK, MOS, MSX1, MSX2, MUC1, MYC, MYCN, MYOD1, NKD2, NODAL, NOTCH2, NPAT,
NPS, NR0B1, NR5A1, NRM, NSDHL, NUCLEOLIN, OXTR, PAX2, PAX8, PBX1, PDE11A, PGD, PGR, PIGW, PIP, PNP, POLE, POMC, PRL, PROP1, PSD, PTEN, PTER, PTPN11, PTS,
RBM8A, RBMY1A1, RBP4, RCN1, RECK, REN, RET, RHCG, RUNX2, RXRG, SACS, SETBP1, SF1, SF3A2, SFRP1, SFRP2, SFRP5, SGK1, SHBG, SHOX, SMAD1, SMAD2, SMAD4, SMAD5, SOS1,
SOX10, SOX9, SP1, SRD5A2, SRI, SRMS, SRY, STAR, STRA6, STS, TANK, TARS1, TBX3, TBX5, TBX6, TCF4, TCF7L2, TEF, TENM1, TG, TGFB1, TGFB3, TGFBR1, TLX1, TP53,
TP63, TPO, TRH, TSPY1, UNG, VIP, WNT4, WNT5A, WNT7A, WNT9A, WNT9B, WT1, ZFPM2, ZFY, ZNF816
